CHCHD7 (Homo sapiens): relations recorded in MSigDB transcription factor motif sets

CHCHD7 has its expression controlled by AR; ATP12A; CDX2; CEBPA; EBF2; FOXA1; FOXA2; FOXD3; FOXF2; FOXI1; FOXJ1; FOXJ2; FOXL1; FOXM1; FOXO1; FOXO3; FOXO4; GATA1; GATA4; HNF1A; HNF4A; LEF1; MAZ; MECOM; ONECUT1.
CHCHD7 has its expression controlled by PAX4; PGR; POU2F1; POU3F2; POU6F1; SP3; TCF3; TLX2; YY1; ZEB1; ZNF384.